microRNA set: GO0017134 fibroblast growth factor binding
Species: Mus musculus
Database: miEAA, miRWalk GO mature

microRNAs (10):
mmu-miR-340-5p mmu-miR-122-5p mmu-miR-149-5p mmu-miR-758-3p mmu-let-7b-5p mmu-miR-181a-5p mmu-miR-24-3p mmu-miR-9-5p mmu-miR-324-3p mmu-miR-7b-5p
